Phenotype: anterior crista
Species: Danio rerio
Database: ZFIN single-gene phenotypes, by affected structure or process
Description: Patch of thickened, pseudostratified epithelium that is associated with the anterior semicircular canal. It consists of regular arrays of sensory hair cells interspersed with supporting cells. The anterior crista has its own characteristic shape and polarity pattern. (See Anatomical Atlas entry for sensory patches of the ear by T. Whitfield.)
Identifier: ZFA:0000619
Synonyms: ac; anterior crista ampullaris; anterior cristae; anterior semicircular canal sensory patch; anterior semicircular canal sensory patches; rostral crista
Parent terms: is a anatomical entity; is a otic epithelium; part of anterior semicircular canal
Aspect: zebrafish anatomy

Genes whose perturbation gives this phenotype (22):
- atp2b1a (ATPase plasma membrane Ca2+ transporting 1a): (hair cell decreased amount) WT + MO1-atp2b1a ZDB-PUB-090217-47
- mir15a-1 (microRNA 15a-1): (aplastic) WT + MO1-mir15a-1 ZDB-PUB-090511-8
- rbm24a (RNA binding motif protein 24a): (kinocilium decreased amount) rbm24a<sdu28/sdu28>; s356tTg ZDB-PUB-201011-7
- pdzd7a (PDZ domain containing 7a): (stereocilium bundle malformed) AB + MO1-pdzd7a ZDB-PUB-100511-5
- glulb (glutamate-ammonia ligase (glutamine synthase) b): (hair cell decreased amount) s356tTg + CRISPR1-glulb (AB) ZDB-PUB-241114-2; (hair cell decreased distribution) s356tTg + MO2-glulb (AB) ZDB-PUB-241114-2; (hair cell decreased amount) s356tTg + MO2-glulb (AB) ZDB-PUB-241114-2; 1 more
- cldn3c (claudin 3c): (hair cell decreased amount) s356tTg + MO4-cldn3c (AB) ZDB-PUB-210529-6; (cilium decreased length) s356tTg + MO4-cldn3c (AB) ZDB-PUB-210529-6; (hair cell decreased amount) cldn3c<zf3542/zf3542>; s356tTg (AB) ZDB-PUB-210529-6; 1 more
- kif3a (kinesin family member 3A): (cilium decreased amount) kif3a<sa1617/sa1617> ZDB-PUB-160519-37; (cilium decreased length) kif3a<sa1617/sa1617> ZDB-PUB-160519-37
- mib1 (MIB E3 ubiquitin protein ligase 1): (absent) mib1<ta52b/ta52b> ZDB-PUB-990105-2
- pi4kb (phosphatidylinositol 4-kinase, catalytic, beta): (cilium decreased amount) pi4kb<zf3540/zf3540>; s356tTg ZDB-PUB-201229-18; (cilium decreased amount) pi4kb<zf3541/zf3541>; s356tTg ZDB-PUB-201229-18
- hdac6 (histone deacetylase 6): (kinocilium decreased amount) hdac6<sh400/sh400> ZDB-PUB-210717-5; (kinocilium decreased distribution) hdac6<sh400/sh400> ZDB-PUB-210717-5
- ext2 (exostosin glycosyltransferase 2): (decreased amount) ext2<tw25e/tw25e> ZDB-PUB-220914-11
- greb1l (GREB1 like retinoic acid receptor coactivator): (innervation process quality) greb1l<sa16374/sa16374> ZDB-PUB-180630-5; (nerve absent) greb1l<sa16374/sa16374> ZDB-PUB-180630-5
- smpx (small muscle protein X-linked): (hair cell non-functional) AB + MO2-smpx ZDB-PUB-210703-18; (hair cell non-functional) AB + MO1-smpx ZDB-PUB-210703-18
- mko: (hair cell absent) mko<jj108/jj108> (AB) ZDB-PUB-070629-12
- ttll3 (tubulin tyrosine ligase-like family, member 3): (cilium decreased amount) ttll3<ouc2039/ouc2039> ZDB-PUB-241214-7
- lmx1bb (LIM homeobox transcription factor 1, beta b): (increased size) lmx1bb<jj410/jj410> (AB) ZDB-PUB-070629-12; (disorganized) lmx1bb<jj410/jj410> (AB) ZDB-PUB-070629-12
- sox10 (SRY-box transcription factor 10): (physical object quality) as11Tg + MO1-sox10 ZDB-PUB-140513-79; (hair cell increased amount) sox10<t3/t3> ZDB-PUB-090112-20
- eya1 (EYA transcriptional coactivator and phosphatase 1): (absent) eya1<to15b/to15b> ZDB-PUB-970210-20; (absent) eya1<tp85b/tp85b> ZDB-PUB-970210-20
- ift74 (intraflagellar transport 74): (cilium decreased distribution) ift74<ouc2031/ouc2031> ZDB-PUB-210911-10; (cilium decreased length) ift74<ouc2031/ouc2031> ZDB-PUB-210911-10; (cilium decreased length) TU + MO2-ift74 ZDB-PUB-210204-5; 2 more
- loxhd1b (lipoxygenase homology PLAT domains 1b): (auditory receptor cell decreased amount) AB + MO1-loxhd1b ZDB-PUB-221213-12
- ndrg2 (NDRG family member 2): (auditory receptor cell decreased amount) s356tTg + CRISPR1-ndrg2 ZDB-PUB-230628-61; (kinocilium decreased length) s356tTg + MO1-ndrg2 (AB) ZDB-PUB-230628-61; (auditory receptor cell decreased amount) s356tTg + MO1-ndrg2 (AB) ZDB-PUB-230628-61; 1 more
- jag1b (jagged canonical Notch ligand 1b): (hair cell absent) jag1b<jj59/jj59> (AB) ZDB-PUB-070629-12
